Structure: inner ear (part 2 of 3)
Species: Mus musculus
Database: Alliance of Genome Resources curated wild-type expression
Identifier: EMAPA:16194
Parent terms: part of ear
Child terms with annotated genes: otic placode (79); otic pit (145); otocyst (742); endolymphatic appendage (68); inner ear vestibular component (465); endolymphatic sac (23); otic capsule (326); cochlea (1761); inner ear labyrinth (1239); endolymphatic duct (26); otic cartilage (9); inner ear epithelium (436); inner ear mesenchyme (127); perilymphatic channel (3); bony labyrinth (78); membranous labyrinth (309); inner ear canal (194)
Aspect: anatomical structure
Further genes annotated only to more specific terms: 1132

Genes expressed here, continued:
- Foxf2: (TS22, RNA in situ) PMID:14681479
- Foxg1 (forkhead box G1): (TS19, RNA in situ) PMID:11748138
- Foxi1: (TS22, RNA in situ) PMID:14681479
- Foxi2: (TS20, RNA in situ) PMID:16289364
- Foxj2: (TS22, RNA in situ) PMID:14681479
- Foxj3: (TS19, RNA in situ) PMID:15366017
- Foxl1: (TS22, RNA in situ) PMID:14681479
- Foxm1: (TS22, RNA in situ) PMID:14681479
- Foxo1: (TS19, RNA in situ) PMID:20059953
- Foxp4: (TS19, RNA in situ) PMID:20059953
- Frat1 (frequently rearranged in advanced T cell lymphomas): (TS20, knock-in reporter) PMID:10534617
- Frat2 (frequently rearranged in advanced T cell lymphomas 2): (TS22, RNA in situ) PMID:14681479
- Frzb: (TS22, RNA in situ) PMID:14681479; (TS25, RNA in situ) PMID:9178261
- Fstl1 (follistatin-like 1): (TS21, RT-PCR) PMID:15031101; (TS21, northern) PMID:15031101
- Fth1: (TS22, RNA in situ) PMID:14681479
- Fubp3: (TS22, RNA in situ) PMID:14681479
- Fyn: (TS22, RNA in situ) PMID:14681479
- Fzd1: (TS22, RNA in situ) PMID:14681479
- Fzd10: (TS22, RNA in situ) PMID:14681479
- Fzd2: (TS22, RNA in situ) PMID:14681479
- Fzd3: (TS22, RNA in situ) PMID:14681479; (TS26, western) PMID:16495441; 2 more
- Fzd4: (TS22, RNA in situ) PMID:14681479; (TS19, RNA in situ) PMID:18364260
- Fzd5: (TS19, RNA in situ) PMID:18364260
- Fzd6: (TS26, RT-PCR) PMID:16495441; (TS22, RNA in situ) PMID:14681479; 2 more
- Fzd7: (TS22, RNA in situ) PMID:14681479; (TS19, RNA in situ) PMID:18364260
- Fzd8: (TS19, RNA in situ) PMID:18364260; (TS22, RNA in situ) PMID:14681479
- Fzd9: (TS19, RNA in situ) PMID:18364260
- G3bp1: (TS22, RNA in situ) PMID:14681479
- Gaa: (TS24, RNA in situ) PMID:10233847
- Gabpa: (TS22, RNA in situ) PMID:14681479
- Gabrb1: (TS22, RNA in situ) PMID:14681479
- Gabrb2: (TS22, RNA in situ) PMID:14681479
- Gadd45g (growth arrest and DNA-damage-inducible 45 gamma): (TS22, RNA in situ) PMID:14681479
- Gale (galactose-4-epimerase, UDP): (TS22, RNA in situ) PMID:14681479
- Galk1: (TS22, RNA in situ) PMID:14681479
- Galk2: (TS22, RNA in situ) PMID:14681479
- Galm: (TS22, RNA in situ) PMID:14681479
- Galnt1: (TS22, RNA in situ) PMID:14681479
- Galnt17 (polypeptide N-acetylgalactosaminyltransferase 17): (TS22, RNA in situ) PMID:14681479
- Galnt18: (TS22, RNA in situ) PMID:14681479
- Galnt3: (TS22, RNA in situ) PMID:14681479
- Galnt7: (TS22, RNA in situ) PMID:14681479
- Galnt9: (TS22, RNA in situ) PMID:14681479
- Ganab: (TS22, RNA in situ) PMID:14681479
- Gapdh: (TS22, RNA in situ) PMID:14681479
- Gapvd1: (TS23, RNA in situ) PMID:21267068
- Gart: (TS22, RNA in situ) PMID:14681479
- Gas1 (growth arrest specific 1): (TS22, RNA in situ) PMID:14681479; (TS23, RNA in situ) PMID:29139542
- Gas5 (growth arrest specific 5): (TS22, RNA in situ) PMID:14681479
- Gata1: (TS22, RNA in situ) PMID:14681479
- Gata2: (TS22, RNA in situ) PMID:14681479; (TS19, RNA in situ) PMID:20059953
- Gata3: (TS22, RNA in situ) PMID:7956841; (TS22, RNA in situ) PMID:9435283; 8 more
- Gbp2: (TS22, RNA in situ) PMID:14681479
- Gcat: (TS22, RNA in situ) PMID:14681479
- Gch1 (GTP cyclohydrolase 1): (TS22, RNA in situ) PMID:14681479
- Gclc: (TS22, RNA in situ) PMID:14681479
- Gcnt1: (TS22, RNA in situ) PMID:14681479
- Gdi2: (TS22, RNA in situ) PMID:14681479
- Gfap: (TS22, RNA in situ) PMID:14681479
- Gfi1: (TS20, RNA in situ) PMID:12441305; (TS22, RNA in situ) PMID:14681479
- Gfpt1: (TS22, RNA in situ) PMID:14681479
- Ggt7: (TS22, RNA in situ) PMID:14681479
- Ghitm: (TS22, RNA in situ) PMID:14681479
- Ghrl: (TS22, RNA in situ) PMID:14681479
- Gins1: (TS22, RNA in situ) PMID:14681479
- Gipc1 (GIPC PDZ domain containing family, member 1): (TS14, RNA in situ) PMID:26013465
- Gja1: (TS22, RNA in situ) PMID:14681479
- Gjb1: (TS20, RNA in situ) PMID:14516671; (TS23, RNA in situ) PMID:14516671
- Gjb2: (TS23, RNA in situ) PMID:21267068; (TS22, RNA in situ) PMID:14681479
- Gjb3: (TS20, RNA in situ) PMID:14516671; (TS23, RNA in situ) PMID:14516671
- Gli1 (GLI-Kruppel family member GLI1): (TS19, RNA in situ) PMID:20059953; (TS17, RNA in situ) PMID:14695375
- Gli3: (TS19, RNA in situ) PMID:20059953
- Glrb: (TS22, RNA in situ) PMID:14681479
- Gls: (TS22, RNA in situ) PMID:14681479
- Glud1: (TS22, RNA in situ) PMID:14681479
- Glul: (TS22, RNA in situ) PMID:14681479
- Gm20186: (TS22, RNA in situ) PMID:14681479
- Gmds: (TS22, RNA in situ) PMID:14681479
- Gmppb: (TS22, RNA in situ) PMID:14681479
- Gmpr2: (TS22, RNA in situ) PMID:14681479
- Gmps: (TS22, RNA in situ) PMID:14681479
- Gnai2: (TS22, RNA in situ) PMID:14681479
- Gnao1: (TS22, RNA in situ) PMID:14681479
- Gnpat (glyceronephosphate O-acyltransferase): (TS22, RNA in situ) PMID:14681479
- Gnpnat1: (TS22, RNA in situ) PMID:14681479
- Golga4: (TS22, RNA in situ) PMID:14681479
- Got1: (TS22, RNA in situ) PMID:14681479
- Got2: (TS22, RNA in situ) PMID:14681479
- Gpam: (TS22, RNA in situ) PMID:14681479
- Gpd2: (TS22, RNA in situ) PMID:14681479
- Gpi1: (TS22, RNA in situ) PMID:14681479
- Gpld1: (TS22, RNA in situ) PMID:14681479
- Gpr143: (TS24, RNA in situ) PMID:11095635
- Gpr88: (TS22, RNA in situ) PMID:14681479
- Gpx1: (TS22, RNA in situ) PMID:14681479
- Gpx3 (glutathione peroxidase 3): (TS22, RNA in situ) PMID:14681479
- Gpx6: (TS22, RNA in situ) PMID:14681479
- Gpx8: (TS22, RNA in situ) PMID:14681479
- Grb14: (TS22, immunohistochemistry) PMID:39343875
- Grb7: (TS23, RNA in situ) PMID:21267068; (TS22, immunohistochemistry) PMID:39343875
- Grhl2: (TS22, RNA in situ) PMID:14681479
- Gria1: (TS22, RNA in situ) PMID:14681479
- Grik1: (TS22, RNA in situ) PMID:14681479
- Grin1: (TS22, RNA in situ) PMID:14681479
- Grp: (TS22, RNA in situ) PMID:14681479
- Gsc: (TS20, RNA in situ) PMID:8101169; (TS22, RNA in situ) PMID:14681479
- Gsn: (TS22, RNA in situ) PMID:14681479
- Gsta4: (TS22, RNA in situ) PMID:14681479; (TS23, RNA in situ) PMID:21267068
- Gstm2 (glutathione S-transferase, mu 2): (TS22, RNA in situ) PMID:14681479
- Gstm5: (TS22, RNA in situ) PMID:14681479
- Gsto1: (TS22, RNA in situ) PMID:14681479
- Gstp1: (TS22, RNA in situ) PMID:14681479
- Gstz1: (TS22, RNA in situ) PMID:14681479
- Gsx1 (GS homeobox 1): (TS22, RNA in situ) PMID:14681479
- Gtf3c2: (TS22, RNA in situ) PMID:14681479
- Gucy1a1 (guanylate cyclase 1, soluble, alpha 1): (TS22, RNA in situ) PMID:14681479
- Gucy1b1: (TS22, RNA in situ) PMID:14681479
- Gucy2f: (TS22, RNA in situ) PMID:14681479
- Guk1: (TS22, RNA in situ) PMID:14681479
- Gys1: (TS22, RNA in situ) PMID:14681479
- H1f10: (TS21, immunohistochemistry) PMID:28766996
- H2bc4: (TS22, RNA in situ) PMID:14681479
- Hadha: (TS22, RNA in situ) PMID:14681479
- Hagh: (TS22, RNA in situ) PMID:14681479
- Hap1: (TS22, RNA in situ) PMID:14681479
- Hars1 (histidyl-tRNA synthetase 1): (TS22, RNA in situ) PMID:14681479
- Haus6: (TS22, RNA in situ) PMID:14681479
- Hdac1: (TS21, RNA in situ) PMID:20979029
- Hdac2: (TS21, RNA in situ) PMID:20979029
- Hdac5: (TS19, RNA in situ) PMID:20059953
- Hdac7: (TS19, RNA in situ) PMID:20059953
- Hecw1: (TS22, RNA in situ) PMID:14681479
- Hepacam: (TS22, RNA in situ) PMID:14681479
- Hes1: (TS27, RT-PCR) PMID:11023859; (TS23, RT-PCR) PMID:11023859; 4 more
- Hes3: (TS22, RNA in situ) PMID:14681479
- Hes6: (TS19, RNA in situ) PMID:11044617; (TS22, RNA in situ) PMID:14681479
- Hey1: (TS19, RNA in situ) PMID:20059953
- Hgd: (TS22, RNA in situ) PMID:14681479
- Hgf: (TS22, RNA in situ) PMID:14681479
- Hif1a: (TS28, RNA in situ) PMID:15226823
- Hipk2: (TS22, RNA in situ) PMID:14681479
- Hk1: (TS22, RNA in situ) PMID:14681479
- Hk2 (hexokinase 2): (TS22, RNA in situ) PMID:14681479
- Hlf (HLF transcription factor, PAR bZIP family): (TS22, RNA in situ) PMID:14681479
- Hmga2: (TS19, RNA in situ) PMID:20059953
- Hmgcs1: (TS22, RNA in situ) PMID:14681479
- Hmgn1: (TS22, RNA in situ) PMID:14681479
- Hmgn2: (TS21, RT-PCR) PMID:15031101
- Hmox1: (TS22, RNA in situ) PMID:14681479
- Hmox2: (TS22, RNA in situ) PMID:14681479
- Hmx1: (TS22, RNA in situ) PMID:9435283
- Hmx2: (TS20, knock-in reporter) PMID:11748138; (TS22, RNA in situ) PMID:9389661; 2 more
- Hmx3 (H6 homeobox 3): (TS13, RNA in situ) PMID:9389661; (TS22, RNA in situ) PMID:9435283; 6 more
- Hnf1b: (TS22, RNA in situ) PMID:14681479
- Hnf4a (hepatic nuclear factor 4, alpha): (TS22, RNA in situ) PMID:14681479
- Hnrnpab: (TS19, RNA in situ) PMID:20059953
- Hnrnpdl (heterogeneous nuclear ribonucleoprotein D-like): (TS22, RNA in situ) PMID:14681479
- Homez: (TS19, RNA in situ) PMID:12925734; (TS20, RNA in situ) PMID:12925734
- Hoxa2: (TS22, RNA in situ) PMID:14681479
- Hprt1: (TS22, RNA in situ) PMID:14681479
- Hr: (TS20, RNA in situ) PMID:10536052
- Hs3st1: (TS22, RNA in situ) PMID:14681479
- Hs3st4: (TS22, RNA in situ) PMID:14681479
- Hs6st1 (heparan sulfate 6-O-sulfotransferase 1): (TS22, RNA in situ) PMID:14681479
- Hsd11b1: (TS22, RNA in situ) PMID:14681479
- Hsd11b2: (TS22, RNA in situ) PMID:14681479
- Hsd17b12: (TS22, RNA in situ) PMID:14681479
- Hsp90aa1: (TS20, immunohistochemistry) PMID:12136260; (TS21, immunohistochemistry) PMID:12136260
- Hspb7: (TS22, RNA in situ) PMID:14681479
- Hspb8: (TS22, RNA in situ) PMID:14681479; (TS24, RT-PCR) PMID:23055939
- Htr2c: (TS23, immunohistochemistry) PMID:10978843
- Iars2: (TS22, RNA in situ) PMID:14681479
- Icmt: (TS22, RNA in situ) PMID:14681479
- Id1: (TS20, RNA in situ) PMID:7637581
- Id2: (TS20, RNA in situ) PMID:7637581
- Id3: (TS22, RNA in situ) PMID:7547505; (TS19, RNA in situ) PMID:20059953
- Ide: (TS22, RNA in situ) PMID:14681479
- Idh1: (TS22, RNA in situ) PMID:14681479
- Idh2: (TS22, RNA in situ) PMID:14681479
- Idh3a: (TS22, RNA in situ) PMID:14681479
- Idh3b: (TS22, RNA in situ) PMID:14681479
- Idh3g: (TS22, RNA in situ) PMID:14681479
- Ifnar1: (TS22, RNA in situ) PMID:14681479
- Ifngr2: (TS22, RNA in situ) PMID:14681479
- Igdcc3: (TS26, knock-in reporter) PMID:11486040; (TS25, knock-in reporter) PMID:11486040
- Igf1: (TS22, RNA in situ) PMID:14681479
- Igf2: (TS22, RNA in situ) PMID:14681479
- Igfbpl1: (TS22, RNA in situ) PMID:14681479
- Il10rb: (TS22, RNA in situ) PMID:14681479
- Il17rd: (TS20, RNA in situ) PMID:11960706; (TS23, RNA in situ) PMID:21267068
- Impa1: (TS22, RNA in situ) PMID:14681479
- Impa2: (TS22, RNA in situ) PMID:14681479
- Impdh2: (TS22, RNA in situ) PMID:14681479
- Inpp4b: (TS22, RNA in situ) PMID:14681479
- Inpp5a: (TS22, RNA in situ) PMID:14681479
- Inpp5j: (TS22, RNA in situ) PMID:14681479
- Inppl1 (inositol polyphosphate phosphatase-like 1): (TS22, RNA in situ) PMID:14681479
- Ip6k1: (TS22, RNA in situ) PMID:14681479
- Ip6k2 (inositol hexaphosphate kinase 2): (TS22, RNA in situ) PMID:14681479
- Ippk (inositol 1,3,4,5,6-pentakisphosphate 2-kinase): (TS22, RNA in situ) PMID:14681479
- Irx1: (TS22, RNA in situ) PMID:14681479; (TS19, RNA in situ) PMID:11520674; 1 more
- Irx2 (Iroquois homeobox 2): (TS22, RNA in situ) PMID:14681479; (TS19, RNA in situ) PMID:11520674
- Irx3: (TS19, RNA in situ) PMID:11520674; (TS20, RNA in situ) PMID:9817915; 3 more
- Irx5: (TS19, RNA in situ) PMID:11520674
- Irx6: (TS20, RNA in situ) PMID:11335133; (TS19, RNA in situ) PMID:11335133
- Isl1 (ISL1 transcription factor, LIM/homeodomain): (TS21, knock-in reporter) PMID:23906961; (TS19, knock-in reporter) PMID:23906961; 1 more
- Islr2 (immunoglobulin superfamily containing leucine-rich repeat 2): (TS22, RNA in situ) PMID:14681479
- Itga3: (TS22, RNA in situ) PMID:14681479
- Itga4: (TS22, RNA in situ) PMID:14681479
- Itga6: (TS22, immunohistochemistry) PMID:11891657
- Itgb4: (TS22, immunohistochemistry) PMID:11891657
- Itpa: (TS22, RNA in situ) PMID:14681479
- Itsn1: (TS22, RNA in situ) PMID:14681479
- Ivd (isovaleryl coenzyme A dehydrogenase): (TS22, RNA in situ) PMID:14681479
- Jag1: (TS23, RNA in situ) PMID:20652952; (TS19, immunohistochemistry) PMID:25778822; 2 more
- Jarid2: (TS22, RNA in situ) PMID:14681479; (TS19, RNA in situ) PMID:20059953
- Jmjd1c: (TS19, RNA in situ) PMID:20059953
- Jun: (TS22, RNA in situ) PMID:14681479; (TS19, RNA in situ) PMID:20059953
- Kars1: (TS22, RNA in situ) PMID:14681479
- Kcna10: (TS28, RT-PCR) PMID:23528307
- Kcnb2: (TS22, RNA in situ) PMID:20015959
- Kcne1: (TS22, RNA in situ) PMID:14681479
- Kcne2: (TS22, RNA in situ) PMID:14681479
- Kdm1b: (TS22, RNA in situ) PMID:14681479
- Kif11: (TS22, RNA in situ) PMID:14681479
- Kif13a: (TS19, RNA in situ) PMID:11374900
- Kif15: (TS22, RNA in situ) PMID:14681479
- Kif4: (TS22, RNA in situ) PMID:14681479
- Kif5a: (TS22, RNA in situ) PMID:14681479
- Kif5b: (TS22, RNA in situ) PMID:14681479
- Kifc1: (TS22, RNA in situ) PMID:14681479
- Kifc2: (TS22, RNA in situ) PMID:14681479
- Kifc5b: (TS22, RNA in situ) PMID:14681479
- Kin: (TS19, RNA in situ) PMID:20059953
- Kit: (TS13, RNA in situ) PMID:1699718
- Kitl: (TS20, immunohistochemistry) PMID:10364428; (TS22, RNA in situ) PMID:14681479
- Klf11: (TS19, RNA in situ) PMID:20059953
- Klf2 (Kruppel-like transcription factor 2 (lung)): (TS22, RNA in situ) PMID:14681479
- Klf4: (TS27, RNA in situ) PMID:15618518
- Kncn: (TS27, RT-PCR) PMID:15855039
- Kpna1: (TS23, RNA in situ) PMID:21267068
- Kpna2: (TS22, RNA in situ) PMID:14681479
- Kpna4: (TS22, RNA in situ) PMID:14681479
- Kremen1: (TS22, RNA in situ) PMID:14681479
- Krt19: (TS23, RNA in situ) PMID:21267068
- Krt27: (TS26, RT-PCR) PMID:36476755; (TS28, RT-PCR) PMID:36476755; 2 more
- Kyat1: (TS23, RNA in situ) PMID:21267068; (TS22, RNA in situ) PMID:14681479
- L1cam: (TS22, RNA in situ) PMID:14681479
- Lalba: (TS22, RNA in situ) PMID:14681479
- Lamc1: (TS22, RNA in situ) PMID:14681479
- Lancl1: (TS22, RNA in situ) PMID:14681479
- Lap3: (TS22, RNA in situ) PMID:14681479
- Large2: (TS23, RNA in situ) PMID:21267068
- Lars1: (TS22, RNA in situ) PMID:14681479
- Ldb3: (TS22, RNA in situ) PMID:14681479
- Ldha: (TS22, RNA in situ) PMID:14681479
- Ldhb: (TS22, RNA in situ) PMID:14681479
- Ldhc (lactate dehydrogenase C): (TS22, RNA in situ) PMID:14681479
- Lef1 (lymphoid enhancer binding factor 1): (TS20, RNA in situ) PMID:7958926; (TS22, RNA in situ) PMID:14681479
- Lfng: (TS19, RNA in situ) PMID:9547240; (TS17, RNA in situ) PMID:19540218; 2 more
- Lhfpl5: (TS28, RT-PCR) PMID:15905332
- Lhx1: (TS22, RNA in situ) PMID:14681479
- Lhx2: (TS17, RNA in situ) PMID:16597514
- Lhx3: (TS22, RNA in situ) PMID:14681479
- Lhx4: (TS22, RNA in situ) PMID:14681479
- Lhx6: (TS22, RNA in situ) PMID:14681479
- Lhx9: (TS22, RNA in situ) PMID:14681479
- Lig1: (TS22, RNA in situ) PMID:14681479
- Lix1: (TS22, RNA in situ) PMID:14681479
- Llgl1: (TS22, RNA in situ) PMID:14681479
- Lmo1: (TS22, RNA in situ) PMID:14681479
- Lmo2: (TS22, RNA in situ) PMID:14681479
- Lmo4: (TS17, RNA in situ) PMID:22705977; (TS17, RNA in situ) PMID:16597514; 3 more
- Lmo7 (LIM domain only 7): (TS19, RNA in situ) PMID:19035355
- Lmx1a: (TS17, RNA in situ) PMID:19540218; (TS20, knock-in reporter) PMID:21440093; 4 more
- Lox (lysyl oxidase): (TS22, RNA in situ) PMID:14681479
- Lpar3: (TS19, RNA in situ) PMID:18924241
- Lpl: (TS22, RNA in situ) PMID:14681479
- Lrba: (TS19, RNA in situ) PMID:19482073
- Lrig1: (TS22, RNA in situ) PMID:14681479; (TS26, immunohistochemistry) PMID:24086156
- Lrig2: (TS28, knock-in reporter) PMID:24086156
- Lrp5: (TS22, RNA in situ) PMID:14681479
- Lrp6: (TS22, RNA in situ) PMID:14681479
- Lrrc14: (TS21, RNA in situ) PMID:19720120; (TS23, RNA in situ) PMID:19720120
- Lrrc3: (TS22, RNA in situ) PMID:14681479
- Lrrc4: (TS23, RNA in situ) PMID:21267068
- Lsamp: (TS22, RNA in situ) PMID:14681479
- Lss: (TS22, RNA in situ) PMID:14681479
- Lta4h: (TS22, RNA in situ) PMID:14681479
- Lum: (TS21, RT-PCR) PMID:15031101; (TS23, RNA in situ) PMID:15031101
- Lypd1: (TS21, RT-PCR) PMID:15031101
- Mab21l1: (TS19, RNA in situ) PMID:19482073
- Mab21l2 (mab-21-like 2): (TS22, RNA in situ) PMID:10495284; (TS18, RNA in situ) PMID:10495284; 5 more
- Macroh2a1: (TS22, RNA in situ) PMID:14681479
- Mafb: (TS22, RNA in situ) PMID:14681479
- Mafg: (TS14, RNA in situ) PMID:11025215
- Mageh1: (TS22, RNA in situ) PMID:14681479
- Man1a: (TS22, RNA in situ) PMID:14681479
- Man1a2: (TS22, RNA in situ) PMID:14681479
- Man2b1: (TS22, RNA in situ) PMID:14681479
- Manba: (TS22, RNA in situ) PMID:14681479
- Maoa: (TS22, RNA in situ) PMID:14681479
- Maob: (TS22, RNA in situ) PMID:14681479
- Map2k2: (TS22, RNA in situ) PMID:14681479
- Map2k3: (TS22, RNA in situ) PMID:14681479
- Map2k4: (TS22, RNA in situ) PMID:14681479
- Map2k6: (TS22, RNA in situ) PMID:14681479
- Map3k12: (TS22, RNA in situ) PMID:14681479
- Map3k14: (TS22, RNA in situ) PMID:14681479
- Map3k2: (TS22, RNA in situ) PMID:14681479
- Map3k5: (TS22, RNA in situ) PMID:14681479
- Map4k3: (TS22, RNA in situ) PMID:14681479
- Mapk1: (TS22, RNA in situ) PMID:14681479
- Mapk13: (TS23, RNA in situ) PMID:21267068
- Mapk3: (TS22, RNA in situ) PMID:14681479
- Mapk6: (TS22, RNA in situ) PMID:14681479
- Mapk8ip2: (TS22, RNA in situ) PMID:14681479
- Marcksl1 (MARCKS-like 1): (TS22, RNA in situ) PMID:14681479
- Mars1: (TS22, RNA in situ) PMID:14681479
- Mccc1: (TS22, RNA in situ) PMID:14681479
- Mcm5: (TS22, RNA in situ) PMID:14681479
- Mcm7: (TS22, RNA in situ) PMID:14681479
- Mdh1: (TS22, RNA in situ) PMID:14681479
- Mdh2: (TS22, RNA in situ) PMID:14681479
- Mdk (midkine): (TS22, RNA in situ) PMID:14681479; (TS21, RT-PCR) PMID:15031101
- Me2: (TS22, RNA in situ) PMID:14681479
- Me3: (TS22, RNA in situ) PMID:14681479
- Mecom (MDS1 and EVI1 complex locus): (TS22, RNA in situ) PMID:14681479
- Mecp2: (TS22, RNA in situ) PMID:14681479
- Mef2c: (TS22, RNA in situ) PMID:14681479
- Meis2: (TS22, RNA in situ) PMID:14681479; (TS19, RNA in situ) PMID:20059953
- Melk: (TS22, RNA in situ) PMID:14681479
- Memo1 (mediator of cell motility 1): (TS22, RNA in situ) PMID:14681479
- Men1: (TS19, RNA in situ) PMID:20059953
- Meox2: (TS17, immunohistochemistry) PMID:9118475
- Mga (MAX gene associated): (TS20, knock-in reporter) PMID:29066359
- Mgat2: (TS22, RNA in situ) PMID:14681479
- Mgat5b: (TS27, RT-PCR) PMID:28729444
- Mgp: (TS22, RNA in situ) PMID:14681479
- Mgst1: (TS22, RNA in situ) PMID:14681479
- Mgst3 (microsomal glutathione S-transferase 3): (TS22, RNA in situ) PMID:14681479
- Mid1: (TS19, RNA in situ) PMID:20059953
- Mif: (TS22, RNA in situ) PMID:14681479
- Minpp1: (TS22, RNA in situ) PMID:14681479
- Mir103-1 (microRNA 103-1): (TS20, RNA in situ) PMID:20558326
- Mir103-2: (TS20, RNA in situ) PMID:20558326
- Mir107: (TS20, RNA in situ) PMID:20558326
- Mir140: (TS24, RT-PCR) PMID:20467336; (TS21, RT-PCR) PMID:20467336; 1 more
- Mir182: (TS19, RNA in situ) PMID:19602392; (TS28, RT-PCR) PMID:23341629
- Mir183: (TS19, RNA in situ) PMID:19602392; (TS24, RT-PCR) PMID:20467336; 3 more
- Mir200b: (TS23, RNA in situ) PMID:21267068
- Mir200c: (TS21, RT-PCR) PMID:20467336; (TS27, RT-PCR) PMID:20467336; 1 more
- Mir370: (TS19, RNA in situ) PMID:23399934
- Mir96: (TS19, RNA in situ) PMID:19602392; (TS28, RT-PCR) PMID:23341629
- Mirg: (TS19, RNA in situ) PMID:22033866
- Mis18a: (TS22, RNA in situ) PMID:14681479
- Mitf: (TS21, RNA in situ) PMID:8343963
- Mki67: (TS21, immunohistochemistry) PMID:28766996; (TS22, RNA in situ) PMID:14681479
- Mlec (malectin): (TS24, RT-PCR) PMID:23055939
- Mllt1: (TS19, RNA in situ) PMID:20059953
- Mllt3: (TS23, RNA in situ) PMID:21267068
- Mmp11: (TS23, RNA in situ) PMID:21267068
- Mmp15: (TS22, RNA in situ) PMID:14681479
- Mogs: (TS22, RNA in situ) PMID:14681479
- Mreg: (TS27, RT-PCR) PMID:28729444
- Msi1: (TS20, immunohistochemistry) PMID:15076722; (TS28, RT-PCR) PMID:15076722; 1 more
- Msi2: (TS13, RNA in situ) PMID:12923295
- Msn: (TS21, RT-PCR) PMID:15031101
- Msra: (TS28, western) PMID:24191262
- Msrb1: (TS28, western) PMID:24191262
- Msrb2: (TS28, western) PMID:24191262
- Msrb3: (TS23, RNA in situ) PMID:21267068; (TS28, western) PMID:24191262
- Msx1: (TS20, knock-in reporter) PMID:34047208; (TS19, RNA in situ) PMID:23055979; 2 more
- Msx2: (TS19, RNA in situ) PMID:20059953
- Mtap: (TS22, RNA in situ) PMID:14681479
- Mtcl3: (TS22, RNA in situ) PMID:14681479
- Mthfd1: (TS22, RNA in situ) PMID:14681479
- Mthfd1l: (TS22, RNA in situ) PMID:14681479
- Mthfd2: (TS22, RNA in situ) PMID:14681479
- Mthfr: (TS22, RNA in situ) PMID:14681479
- Mtmr3: (TS22, RNA in situ) PMID:14681479
- Mtmr7: (TS22, RNA in situ) PMID:14681479
- Mtpn: (TS22, RNA in situ) PMID:14681479
- Mtss1 (MTSS I-BAR domain containing 1): (TS20, RNA in situ) PMID:12482861
- Mupc: (TS22, RNA in situ) PMID:14681479
- Mvk: (TS22, RNA in situ) PMID:14681479
- Myb: (TS22, RNA in situ) PMID:14681479
- Myc: (TS27, RNA in situ) PMID:21448975
- Mycn (Mycn proto-oncogene, bHLH transcription factor): (TS23, RNA in situ) PMID:8150745
- Myh9: (TS24, immunohistochemistry) PMID:14594953
- Mylip: (TS22, RNA in situ) PMID:14681479
- Mylk3: (TS23, RNA in situ) PMID:21267068
- Myo15a: (TS27, RNA in situ) PMID:10552926; (TS26, RT-PCR) PMID:9603735; 2 more
- Myo1a: (TS27, RT-PCR) PMID:12736868; (TS22, RT-PCR) PMID:12736868; 2 more
- Myo6: (TS26, RT-PCR) PMID:12736868; (TS22, RT-PCR) PMID:12736868; 5 more
- Myo7a: (TS21, immunohistochemistry) PMID:9735355; (TS28, immunohistochemistry) PMID:9735355; 4 more
- Myo9b: (TS21, RT-PCR) PMID:10580159
- Nampt (nicotinamide phosphoribosyltransferase): (TS22, RNA in situ) PMID:14681479
- Nars1: (TS22, RNA in situ) PMID:14681479
- Nbea: (TS19, RNA in situ) PMID:19482073
- Ncam2: (TS22, RNA in situ) PMID:14681479
- Ncf1: (TS22, RNA in situ) PMID:14681479
- Ncoa6: (TS22, RNA in situ) PMID:14681479
- Ncor1: (TS22, RNA in situ) PMID:14681479
- Ndel1: (TS22, RNA in situ) PMID:14681479
- Ndn: (TS22, RNA in situ) PMID:14681479
- Ndrg2: (TS22, RNA in situ) PMID:14681479
- Ndufa6: (TS22, RNA in situ) PMID:14681479
- Ndufab1: (TS22, RNA in situ) PMID:14681479
- Ndufb2: (TS22, RNA in situ) PMID:14681479
- Ndufb3: (TS22, RNA in situ) PMID:14681479
- Ndufb8: (TS22, RNA in situ) PMID:14681479
- Ndufs1: (TS22, RNA in situ) PMID:14681479
- Ndufs2: (TS22, RNA in situ) PMID:14681479
- Ndufs4: (TS22, RNA in situ) PMID:14681479
- Ndufv2: (TS22, RNA in situ) PMID:14681479
- Negr1: (TS22, RNA in situ) PMID:14681479
- Nek6: (TS22, RNA in situ) PMID:14681479
- Nek7: (TS22, RNA in situ) PMID:14681479
- Neo1: (TS22, RNA in situ) PMID:14681479
- Neurod1: (TS13, immunohistochemistry) PMID:15003631; (TS19, immunohistochemistry) PMID:15003631; 1 more
- Neurod6: (TS23, RNA in situ) PMID:21267068
- Nf2: (TS22, RNA in situ) PMID:14681479
- Nfe2l2: (TS22, RNA in situ) PMID:14681479
- Nfia (nuclear factor I/A): (TS22, RNA in situ) PMID:14681479
- Nfix: (TS22, RNA in situ) PMID:14681479
- Ngfr: (TS22, RNA in situ) PMID:14681479
- Nhlh1: (TS26, knock-in reporter) PMID:17004922
- Nkx2-1: (TS22, RNA in situ) PMID:14681479
- Nkx2-4: (TS22, RNA in situ) PMID:14681479
- Nme1: (TS26, RNA in situ) PMID:10452942; (TS22, RNA in situ) PMID:14681479
- Nme2: (TS22, RNA in situ) PMID:14681479
- Nme7 (NME/NM23 family member 7): (TS22, RNA in situ) PMID:14681479
- Nmnat2: (TS22, RNA in situ) PMID:14681479
- Nmrk1: (TS22, RNA in situ) PMID:14681479
- Nos1: (TS22, RNA in situ) PMID:14681479
- Notch3 (notch 3): (TS22, RNA in situ) PMID:14681479
- Nox3: (TS27, RT-PCR) PMID:19005069
- Npepps: (TS22, RNA in situ) PMID:14681479
- Npnt: (TS22, immunohistochemistry) PMID:11470831
- Npr2: (TS22, RNA in situ) PMID:14681479
- Nr1d2: (TS22, RNA in situ) PMID:14681479
- Nr2c2: (TS22, RNA in situ) PMID:9593676
- Nr2f2: (TS23, RNA in situ) PMID:7626501; (TS22, RNA in situ) PMID:14681479
- Nr2f6: (TS22, RNA in situ) PMID:14681479
- Nr3c1: (TS26, immunohistochemistry) PMID:8908249
- Nr4a2: (TS22, RNA in situ) PMID:14681479
- Nrcam: (TS22, RNA in situ) PMID:14681479
- Nrip1: (TS22, RNA in situ) PMID:14681479
- Nrp2 (neuropilin 2): (TS23, RNA in situ) PMID:9331348
- Nrtn: (TS22, RNA in situ) PMID:14681479
- Nrxn3 (neurexin III): (TS23, RNA in situ) PMID:21267068
- Nsd2: (TS21, RNA in situ) PMID:9618163
- Nt5m: (TS22, RNA in situ) PMID:14681479
- Ntan1 (N-terminal Asn amidase): (TS22, RNA in situ) PMID:14681479
- Ntf3: (TS20, immunohistochemistry) PMID:18438927; (TS22, RNA in situ) PMID:14681479; 2 more
- Ntm: (TS22, RNA in situ) PMID:14681479
- Ntn1: (TS19, RNA in situ) PMID:11748138; (TS19, RNA in situ) PMID:22705977
- Ntrk3: (TS22, RNA in situ) PMID:14681479
- Nudc: (TS22, RNA in situ) PMID:14681479
- Nudt21: (TS22, RNA in situ) PMID:14681479
- Nuf2: (TS22, RNA in situ) PMID:14681479
- Nutf2: (TS23, RNA in situ) PMID:21267068
- Oat: (TS22, RNA in situ) PMID:14681479
- Oc90: (TS19, RT-PCR) PMID:20856818; (TS21, RT-PCR) PMID:20856818; 2 more
- Ocln: (TS22, RNA in situ) PMID:14681479
- Odc1: (TS22, RNA in situ) PMID:14681479
- Odr4: (TS23, RNA in situ) PMID:21267068
- Ofd1: (TS24, RNA in situ) PMID:11179005; (TS22, RNA in situ) PMID:11179005
- Ogdh: (TS22, RNA in situ) PMID:14681479
- Ogt: (TS22, RNA in situ) PMID:14681479
- Olig1: (TS19, RNA in situ) PMID:25778822
- Onecut3: (TS22, RNA in situ) PMID:14681479
- Os9: (TS22, RNA in situ) PMID:14681479
- Otoa: (TS23, RNA in situ) PMID:21267068; (TS20, RT-PCR) PMID:20856818; 4 more
- Otog: (TS20, RT-PCR) PMID:20856818; (TS23, RT-PCR) PMID:20856818; 3 more
- Otol1: (TS28, RT-PCR) PMID:20856818; (TS27, western) PMID:20856818; 5 more
- Otop1: (TS27, RT-PCR) PMID:12651873; (TS21, RT-PCR) PMID:20856818; 4 more
- Otor: (TS21, RT-PCR) PMID:15031101
- Otp: (TS22, RNA in situ) PMID:14681479
- Otx1: (TS19, RNA in situ) PMID:22705977; (TS19, RNA in situ) PMID:20059953; 2 more
- Otx2: (TS20, knock-in reporter) PMID:17980036; (TS22, RNA in situ) PMID:14681479
- P3h1: (TS19, RNA in situ) PMID:18798549
- P3h2: (TS19, RNA in situ) PMID:18798549
- P3h4: (TS22, RNA in situ) PMID:14681479
- P4ha1: (TS22, RNA in situ) PMID:14681479
- P4ha3: (TS22, RNA in situ) PMID:14681479
- P4hb: (TS22, RNA in situ) PMID:14681479
- Pafah1b1: (TS22, RNA in situ) PMID:14681479
- Pafah1b2: (TS22, RNA in situ) PMID:14681479
- Paics: (TS22, RNA in situ) PMID:14681479
- Pak1: (TS22, RNA in situ) PMID:14681479
- Pak4: (TS22, RNA in situ) PMID:14681479
- Pam: (TS23, RNA in situ) PMID:21267068
- Pank1: (TS22, RNA in situ) PMID:14681479
- Pank3: (TS22, RNA in situ) PMID:14681479
- Pank4: (TS22, RNA in situ) PMID:14681479
- Papola: (TS22, RNA in situ) PMID:14681479
- Papss1: (TS22, RNA in situ) PMID:14681479
- Papss2: (TS20, RNA in situ) PMID:17436279
- Parva: (TS22, RNA in situ) PMID:14681479
- Parvb: (TS22, RNA in situ) PMID:14681479
- Patz1: (TS22, RNA in situ) PMID:14681479
- Pax2: (TS19, knock-in reporter) PMID:10934015; (TS20, RNA in situ) PMID:11804780; 4 more
- Pax7: (TS22, RNA in situ) PMID:14681479
- Paxbp1: (TS22, RNA in situ) PMID:14681479
- Pbk: (TS22, RNA in situ) PMID:14681479
- Pcbp3: (TS22, RNA in situ) PMID:14681479
- Pcca: (TS22, RNA in situ) PMID:14681479
- Pcdh17: (TS22, RNA in situ) PMID:14681479
- Pcdh9: (TS22, RNA in situ) PMID:14681479
- Pcdha: (TS22, RNA in situ) PMID:14681479
- Pcdhg: (TS22, RNA in situ) PMID:14681479
- Pck2: (TS22, RNA in situ) PMID:14681479
- Pclaf: (TS19, RNA in situ) PMID:16815099
- Pcp4: (TS22, RNA in situ) PMID:14681479
- Pcsk1n: (TS22, RNA in situ) PMID:14681479
- Pcx: (TS22, RNA in situ) PMID:14681479
- Pcyt1a: (TS22, RNA in situ) PMID:14681479
- Pcyt1b: (TS22, RNA in situ) PMID:14681479
- Pcyt2: (TS22, RNA in situ) PMID:14681479
- Pde10a: (TS22, RNA in situ) PMID:14681479
- Pde1a: (TS22, RNA in situ) PMID:14681479
- Pde1b: (TS22, RNA in situ) PMID:14681479
- Pde1c: (TS22, RNA in situ) PMID:14681479
- Pde2a: (TS22, RNA in situ) PMID:14681479
- Pde4a: (TS22, RNA in situ) PMID:14681479
- Pde4b: (TS22, RNA in situ) PMID:14681479; (TS21, RT-PCR) PMID:15031101
- Pde4d: (TS19, RNA in situ) PMID:24220334; (TS22, RNA in situ) PMID:14681479
- Pde4dip: (TS22, RNA in situ) PMID:14681479
- Pde5a: (TS22, RNA in situ) PMID:14681479
- Pde6d: (TS22, RNA in situ) PMID:14681479
- Pde7a: (TS22, RNA in situ) PMID:14681479
- Pde7b: (TS22, RNA in situ) PMID:14681479
